SNAP23 (Homo sapiens): relations recorded in curated interaction databases

SNAP23 interacts with ABCE1 (BioGRID) [PMID 25659154]; ABI2 (IntAct/BioGRID/HPRD) [PMID 16189514]; ABI3 (IntAct/BioGRID/HPRD) [PMID 16189514]; AFDN (BioGRID) [PMID 34079125]; ANKFY1 (BioGRID) [PMID 34079125]; ANPEP (BioGRID) [PMID 34709727]; ANXA3 (BioGRID) [PMID 22939629]; ARF6 (BioGRID) [PMID 34079125, 35844135]; ARL14 (BioGRID) [PMID 35844135]; ARL15 (BioGRID) [PMID 35844135]; ARL4C (BioGRID) [PMID 35844135]; ARL5A (BioGRID) [PMID 35844135]; ATG12 (BioGRID) [PMID 34079125]; ATXN3 (BioGRID) [PMID 30455355]; B3GAT1 (BioGRID) [PMID 34079125]; BET1 (IntAct/BioGRID) [PMID 29568061]; C11orf52 (BioGRID) [PMID 34079125]; C12orf57 (BioGRID) [PMID 22939629]; CAV1 (BioGRID) [PMID 34079125]; CBL (BioGRID) [PMID 36470425]; CCDC8 (BioGRID) [PMID 24711643]; CCP110 (BioGRID) [PMID 22261722]; CD81 (IntAct) [PMID 32900848]; CDC42 (BioGRID) [PMID 31871319]; CDH1 (BioGRID) [PMID 25468996].
SNAP23 interacts with CEBPD (IntAct/BioGRID) [PMID 30833792]; CEP97 (BioGRID) [PMID 22261722]; CERS2 (BioGRID) [PMID 33961781]; CFTR (IntAct/BioGRID/HPRD) [PMID 12209004, 31324722, 36012204]; CHMP2A (IntAct/BioGRID) [PMID 28514442, 33961781]; CHMP4C (BioGRID) [PMID 31586073]; CLDN4 (BioGRID) [PMID 36237976]; CLUAP1 (BioGRID) [PMID 29615496]; COX8A (BioGRID) [PMID 34079125]; CTNNA1 (BioGRID) [PMID 37381005]; CTNNB1 (BioGRID) [PMID 34079125]; CUL3 (BioGRID) [PMID 35563538]; CXADR (BioGRID) [PMID 34079125]; DIRAS3 (BioGRID) [PMID 34079125]; DNAJC5 (BioGRID) [PMID 33957083]; DNAJC5B (BioGRID) [PMID 33957083]; DPP4 (BioGRID) [PMID 34709727]; DST (IntAct) [PMID 26359495]; DUSP22 (BioGRID) [PMID 27432908]; DYNLT1 (BioGRID) [PMID 28718761]; EBAG9 (BioGRID) [PMID 34079125]; ELAVL1 (BioGRID) [PMID 19322201]; EMC1 (BioGRID) [PMID 27342126]; ENG (IntAct/BioGRID) [PMID 31540324]; EPB41L4A (BioGRID) [PMID 34079125].
SNAP23 interacts with ERGIC1 (BioGRID) [PMID 34079125]; ESR1 (IntAct/BioGRID) [PMID 31527615]; ESR2 (BioGRID) [PMID 29509190]; EZR (BioGRID) [PMID 34079125]; FAM3C (BioGRID) [PMID 22939629]; FLOT1 (BioGRID/HPRD) [PMID 16189514, 34079125]; FN1 (IntAct/BioGRID) [PMID 19738201]; FOXA1 (BioGRID) [PMID 30572598]; FXR2 (IntAct/BioGRID/HPRD) [PMID 16189514]; GJA1 (BioGRID) [PMID 34079125]; GJB7 (IntAct/BioGRID) [PMID 28514442]; GJD3 (BioGRID) [PMID 34079125]; GNG3 (IntAct) [PMID 26359495]; HDAC6 (BioGRID) [PMID 35676659]; HDLBP (BioGRID) [PMID 36244648]; HNF4A (BIND) [PMID 14988562]; HNRNPAB (BioGRID) [PMID 22939629]; HRAS (IntAct/BioGRID) [PMID 30194290, 30639242]; HSCB (BioGRID) [PMID 33957083]; HSPA12A (BioGRID) [PMID 33957083]; HSPA12B (BioGRID) [PMID 33957083]; HSPA5 (BioGRID) [PMID 36042349]; ILF2 (BioGRID) [PMID 22939629]; ITSN1 (BioGRID/HPRD) [PMID 10373452]; KCNK3 (IntAct) [PMID 36012204].
SNAP23 interacts with KIF5B (BioGRID/HPRD) [PMID 12475239]; KRAS (IntAct/BioGRID) [PMID 30194290, 30639242, 34079125]; LAMP1 (IntAct/BioGRID) [PMID 29568061, 34079125]; LAMP2 (BioGRID) [PMID 34079125]; LAMP3 (BioGRID) [PMID 34079125]; LAMTOR1 (BioGRID) [PMID 34079125]; LCK (BioGRID) [PMID 34079125]; LGALS9 (BioGRID) [PMID 31995728]; LMAN1 (BioGRID) [PMID 34079125]; LYN (BioGRID) [PMID 34079125]; MARCKS (BioGRID) [PMID 34079125]; MATR3 (IntAct/BioGRID) [PMID 21900206]; METTL6 (BioGRID) [PMID 21900206]; MOB2 (BioGRID) [PMID 37536630]; MYC (BioGRID) [PMID 35013218]; NAPA (IntAct/BioGRID/HPRD) [PMID 16189514, 30833792, 33961781, 35271311]; NAPB (IntAct/BioGRID) [PMID 25416956]; NRAS (IntAct/BioGRID) [PMID 30194290, 30639242]; NSF (IntAct/BioGRID) [PMID 20562859]; OCLN (BioGRID) [PMID 34079125]; PANX1 (BioGRID) [PMID 34079125]; PARD3 (BioGRID) [PMID 34079125]; PHF20L1 (IntAct) [PMID 26359495]; PKHD1 (BioGRID) [PMID 34079125]; PLEKHA4 (BioGRID) [PMID 31091453].
SNAP23 interacts with PMAIP1 (BioGRID) [PMID 32913203]; PRKACA (BioGRID) [PMID 33957083]; PRKCA (HPRD) [PMID 12930825]; PSAP (BioGRID) [PMID 22939629]; PTP4A2 (BioGRID) [PMID 36300783]; RAB11A (BioGRID) [PMID 34079125, 37232246]; RAB25 (BioGRID) [PMID 37232246]; RAB2A (BioGRID) [PMID 34079125]; RAB35 (BioGRID) [PMID 34079125]; RAB3B (BioGRID) [PMID 34079125]; RAB4A (BioGRID) [PMID 34079125, 37232246]; RAB5A (BioGRID) [PMID 34079125]; RAB5C (BioGRID) [PMID 34079125]; RAB7A (BioGRID) [PMID 34432599]; RAB9A (IntAct/BioGRID) [PMID 29568061, 34079125]; RAC1 (BioGRID) [PMID 31871319]; RAC2 (BioGRID) [PMID 31871319]; RAC3 (BioGRID) [PMID 31871319]; RAF1 (BioGRID) [PMID 36244648]; RDX (BioGRID) [PMID 34079125]; RHOA (BioGRID) [PMID 31871319]; RHOB (BioGRID) [PMID 31871319, 34079125]; RHOC (BioGRID) [PMID 31871319]; RHOD (BioGRID) [PMID 31871319]; RHOF (BioGRID) [PMID 31871319].
SNAP23 interacts with RHOG (BioGRID) [PMID 31871319]; RHOH (BioGRID) [PMID 31871319]; RHOJ (BioGRID) [PMID 31871319]; RHOQ (BioGRID) [PMID 31871319]; RHOU (BioGRID) [PMID 31871319]; RHOV (BioGRID) [PMID 31871319]; RND1 (BioGRID) [PMID 31871319]; RND2 (BioGRID) [PMID 31871319]; RND3 (BioGRID) [PMID 31871319]; RNF43 (BioGRID) [PMID 34702444]; RPS6KA2 (BioGRID) [PMID 31678930]; SCAMP1 (BioGRID/HPRD) [PMID 12124380]; SCAMP2 (BioGRID/HPRD) [PMID 12124380]; SCAMP5 (IntAct) [PMID 19234194]; SCFD1 (BioGRID) [PMID 22939629]; SCGN (IntAct/BioGRID) [PMID 16189514, 21528130, 26186194, 28514442, 33961781]; SEPTIN9 (BioGRID) [PMID 30975701]; SNAP29 (BioGRID) [PMID 33961781]; SNAPIN (BIND/BioGRID/HPRD) [PMID 12877659, 15635093]; SNTG1 (BioGRID) [PMID 12877659]; SOX2 (BioGRID) [PMID 34732716]; SQSTM1 (BioGRID) [PMID 30581152]; SRSF1 (BioGRID) [PMID 22939629]; STX11 (IntAct/BioGRID/HPRD) [PMID 10036234, 16189514, 21900206, 25416956, 25748427, 28514442 and 2 more]; STX12 (IntAct/BioGRID/HPRD) [PMID 9507000, 26186194, 28514442, 33961781, 35271311].
SNAP23 interacts with STX17 (IntAct) [PMID 29549094]; STX18 (BioGRID) [PMID 15029241]; STX19 (IntAct/BioGRID) [PMID 26186194, 28514442, 33961781]; STX1A (IntAct/BioGRID/HPRD) [PMID 8663154, 9168999, 9852078, 12209004, 12651853, 12828989 and 2 more]; STX1B (IntAct/BioGRID) [PMID 12651853, 26359495]; STX2 (BioGRID) [PMID 8663154, 9168999, 10820264, 12651853, 12828989, 29360461]; STX3 (IntAct/BioGRID/HPRD) [PMID 8663154, 9168999, 9701566, 9852078, 12828989, 26359495 and 4 more]; STX4 (BioGRID/HPRD) [PMID 8663154, 9168999, 9852078, 10713150, 10820264, 12556468 and 5 more]; STX5 (BioGRID) [PMID 12651853]; STX6 (BioGRID/HPRD) [PMID 11001914, 26186194, 34079125, 35271311]; STX7 (IntAct/BioGRID) [PMID 26186194, 28514442, 33961781, 34079125, 35271311]; STXBP2 (HPRD) [PMID 12773094]; STXBP3 (BioGRID) [PMID 12773094]; STXBP5 (BioGRID/HPRD) [PMID 12832401]; STXBP5L (IntAct) [PMID 26359495]; STXBP6 (IntAct/BioGRID) [PMID 28514442, 33961781]; SYNCRIP (BioGRID) [PMID 22939629]; TBC1D30 (IntAct) [PMID 26359495]; TGOLN2 (IntAct/BioGRID) [PMID 29568061, 35696571]; TLK1 (IntAct/HPRD) [PMID 10588641]; TMEM17 (IntAct/BioGRID) [PMID 26638075]; TMEM216 (IntAct/BioGRID) [PMID 26638075]; TOLLIP (BioGRID) [PMID 33545068]; UBQLN2 (BioGRID) [PMID 22939629]; USP11 (BioGRID) [PMID 36490346].
SNAP23 interacts with USP14 (BioGRID) [PMID 30425250]; VAMP1 (HPRD) [PMID 8663154]; VAMP2 (BIND/BioGRID/HPRD) [PMID 10713150, 10820264, 12828989, 15610015, 35271311]; VAMP3 (BIND/IntAct/BioGRID/HPRD) [PMID 10820264, 12556468, 12828989, 15610015, 24373201, 26359495 and 1 more]; VAMP4 (IntAct/BioGRID) [PMID 28514442]; VAMP5 (IntAct/BioGRID) [PMID 25416956, 30833792, 33961781]; VAMP7 (BIND/IntAct/BioGRID/HPRD) [PMID 9614185, 12853575, 15610015, 26359495]; VAMP8 (BioGRID/HPRD) [PMID 10820264, 12828989, 35271311]; WASH2P (IntAct) [PMID 21900206]; WWP1 (BioGRID) [PMID 35264565]; YES1 (BioGRID) [PMID 22939629]; ZBTB18 (IntAct) [PMID 35800763]; ZDHHC17 (IntAct/BioGRID) [PMID 24705354]; ZDHHC5 (IntAct) [PMID 31402609]; ZFPL1 (BioGRID) [PMID 34079125]; ZRANB1 (BioGRID) [PMID 35944360].
SNAP23 is in a complex with STX11 (CORUM) [PMID 10036234]; STX1A (CORUM) [PMID 12209004]; STX2 (CORUM) [PMID 10648404]; STX4 (CORUM) [PMID 10961877, 12130530, 16920918]; STX6 (CORUM) [PMID 11001914]; VAMP1 (CORUM) [PMID 16920918]; VAMP2 (CORUM) [PMID 10036234, 16920918]; VAMP3 (CORUM) [PMID 12130530]; VAMP8 (CORUM) [PMID 12130530].